Organism: Homo sapiens
Source: ChEA3 tissue library, colon
Content: genes co-expressed with the factor in samples of this tissue

Co-expressed genes (300):
HAUS3, MTHFD2L, ZNF669, ZNF250, EID2B, ZNF707, MORN1, C17orf75, PSTK, CDKAL1, POLR3A, ZNF200, TUBGCP5, MPLKIP, ZNF180, TTLL5, FBXL18, SMYD4, PRR3, UTP23, B3GALNT2, CCDC18, POMK, MYNN, ZSWIM1,
IFT22, ELP4, ZNF721, GPATCH2, CLHC1, ZNF2, GPATCH2L, AP4E1, SPRTN, EFCAB11, PTCD1, CRYZL1, ZRANB3, NEK1, ZNF16, DTD2, CAMKMT, UBE3D, AC004980.7, MMACHC, ZNF555, NDUFAF6, NMT2, RAD51C, UTP11,
TBCK, CCDC7, DHX36, IPO11, ST7L, TAMM41, COMMD10, TTC5, SCAI, RLIG1, ZNF526, NAA16, METTL14, MARS2, ZNF396, HAUS2, ECD, CCDC142, LINS1, PRMT3, ZSCAN5A, ZBED8L, TDP1, ALG11, IFT80,
ZNF574, MRPS17, RBM15, HYKK, ZBTB25, ARL17B, ZBTB3, IMMP1L, COA8, SOCS4, LLPH, RAB33B, ZNF557, SLC38A6, HACE1, CACUL1, USP45, METTL2B, SPIDR, RP11-849H4.2, ZNF595, TAF2, CMSS1, ZNF586, ARID4B,
APBA3, MEIOC, CHEK2, COA1, ZNF620, AC141586.5, TBC1D24, SPRYD4, NDUFAF5, ATAD5, AK9, FEM1A, FHIT, AP5S1, ZDHHC24, FGFR1OP2, GPN3, RP11-449H3.3, PEX12, TRMT11, ANAPC15, MOK, DLEU1, ATG10, ZNG1C,
LEKR1, DCAF4, CCDC127, PCBD2, KPNA1, ELOC, NR2C1, TBC1D31, CINP, PTPN4, WDR41, ZNF674, KLHL28, TTC33, CMC2, UGGT2, ZNF786, DDX12P, GCFC2, HSPA4L, MRPS30, SLC27A5, GABPB1, ZNF451, PIBF1,
MTERF1, ZSCAN16, GPANK1, SYAP1, POLE2, ZNF714, TRNT1, MPHOSPH9, HEMK2, RRP15, ZNF776, ASCC1, C1orf52, TMEM60, EXOG, NSRP1, HAUS8, TIMM8A, PHC3, ERCC8, SAP30, BCAS3, FERRY3, NOM1, LNP1,
ZNF658, HINFP, SEH1L, GTPBP10, DUS4L, BARD1, PRORP, POLR2D, FAIM, BET1, CEP57L1, SDHAF4, DDX20, FRG1HP, SLF1, ZNF507, EMSY, RPTOR, CYB5R4, POP4, YAF2, SDCCAG8, EFCAB5, DFFB, KIAA0825,
POLR2J3, C5orf63, PPIL6, C12orf43, DCAF10, METTL2A, DR1, ULK4, FAM216A, ERI2, EEF1AKMT1, USP6NL, TMEM17, PAPOLG, MSL2, NDUFV3, RNFT2, TSSK6, SLC25A53, SBDSP1, UBXN2A, C1orf74, CNOT10, AC009237.8, GTF2E1,
ATF1, ANKMY1, PIK3R4, SRFBP1, ZNF577, RSBN1L, TIMM23B, C12orf76, ZNF543, EEF1AKMT2, CEP76, NRDE2, CDKN2AIP, CDHR3, ALG9, METTL22, CCDC90B, E2F6, PTGES3L, ZNF649, ELF2, KLHL35, RAB4B-EGLN2, POLR1G, INTS4,
AFG2A, ZP3, NUDT13, IRAK1BP1, RP11-286N22.8, STOML1, CDH8, CCNH, SLC9B1, ZFP64, MFSD8, ZNF791, NVL, GMCL1, MRPL22, DYNLT2, ADAM5, FAAP24, TMEM138, STPG1, RBM48, KANSL2, DNAJC14, GATB, COPS7B,
H4C15, RGPD5, MINDY4, C8orf44-SGK3, FCF1, PCLAF, PIGL, RPL7P49, CCDC163, ZNF35, ZNF696, INTS6, ZNF226, CCT6A2P, CWC22, SUGT1, MRPL30, PRPF40A, VCPKMT, DBR1, AP3B2, WDR12, RNF216, REV3L, CWF19L1

Transcription factor: ZSCAN25 (zinc finger and SCAN domain containing 25)
